# TCF7L1 (transcription factor 7 like 1) (part 4 of 5)

Organism: Homo sapiens
Source: GTRD 20.06
Method: at least one ChIP-seq meta-cluster of the factor in the promoter, -1000 to +100 bp from the transcription start site

Bound genes, continued:
MATR3, MAU2, MAX, MAZ, MB21D2, MBD1, MBD2, MBD3, MBD3L1, MBD5, MBD6, MBL1P, MBLAC1, MBLAC2, MBNL1, MBNL3, MBOAT1, MBOAT2, MBP, MBTD1, MBTPS1, MC1R, MC5R, MCAM, MCAT,
MCC, MCCC1, MCCC2, MCEE, MCF2L, MCFD2, MCHR2-AS1, MCIDAS, MCL1, MCM10, MCM2, MCM3AP, MCM3AP-AS1, MCM4, MCM7, MCM8, MCM8-AS1, MCM9, MCMBP, MCMDC2, MCOLN1, MCOLN2, MCPH1, MCPH1-DT, MCRIP1,
MCRIP2, MCRS1, MCTP2, MCTS2, MCU, MCUB, MDC1, MDFI, MDGA1, MDH1B, MDH2, MDK, MDM2, MDM4, MDP1, ME1, ME2, MEA1, MEAF6, MECR, MED1, MED12, MED12L, MED13, MED13L,
MED14, MED15, MED15P3, MED16, MED18, MED19, MED20, MED23, MED24, MED25, MED26, MED28, MED28-DT, MED29, MED30, MED4, MED6, MED8, MEF2A, MEF2C, MEF2C-AS1, MEF2C-AS2, MEF2D, MEG3, MEGF8,
MEGF9, MEI1, MEIOB, MEIS2, MEIS3P2, MELK, MELTF, MELTF-AS1, MEMO1, MEPCE, MERTK, MESD, MESP1, MEST, MET, METAP1, METAP1D, METAP2, Metazoa_SRP, METRN, METRNL, METTL1, METTL13, METTL15, METTL16,
METTL17, METTL18, METTL21A, METTL23, METTL25, METTL25B, METTL26, METTL27, METTL2A, METTL4, METTL5, METTL8, METTL9, MEX3A, MEX3B, MEX3C, MEX3D, MFAP2, MFAP3, MFF, MFF-DT, MFHAS1, MFN1, MFN2, MFSD1,
MFSD11, MFSD12, MFSD6, MFSD8, MGA, MGAT1, MGAT2, MGAT3, MGAT4A, MGAT4B, MGAT5, MGAT5B, MGC16275, MGLL, MGME1, MGMT, MGRN1, MGST1, MGST3, MHENCR, MIA3, MIB1, MIB2, MICA, MICAL1,
MICAL2, MICAL3, MICALL1, MICB, MICOS10-DT, MICU1, MICU2, MICU3, MID1, MIDEAS, MIDEAS-AS1, MIDN, MIEF1, MIEF2, MIEN1, MIER1, MIER2, MIER3, MIF4GD, MIF4GD-DT, MIGA2, MILIP, MIMS1, MIMS2, MINCR,
MINDY2, MINDY2-DT, MINDY4, MINK1, MINPP1, MIOS, MIOX, MIPOL1, MIR100HG, MIR1225, MIR124-2HG, MIR124-3, MIR125B1, MIR1302-3, MIR132, MIR1343, MIR145, MIR148B, MIR152, MIR153-1, MIR1538, MIR17HG, MIR191, MIR1915, MIR1915HG,
MIR193A, MIR193BHG, MIR194-1, MIR194-2HG, MIR199A1, MIR203A, MIR210, MIR210HG, MIR2113HG, MIR212, MIR219A2HG, MIR221, MIR3124, MIR3137, MIR3143, MIR3153, MIR3166, MIR3185, MIR3187, MIR3188, MIR3189, MIR3190, MIR3193, MIR31HG, MIR320A,
MIR34AHG, MIR34B, MIR34C, MIR3613, MIR3621, MIR3646, MIR3659HG, MIR3661, MIR3663, MIR3667HG, MIR3678, MIR381, MIR3912, MIR3913-1, MIR3928, MIR3936HG, MIR4258, MIR4259, MIR4281, MIR4436A, MIR4449, MIR4453HG, MIR4472-2, MIR4479, MIR4482,
MIR4487, MIR4488, MIR4489, MIR4492, MIR4497, MIR449C, MIR4500HG, MIR4512, MIR4515, MIR4519, MIR4521, MIR4525, MIR4530, MIR4540, MIR4634, MIR4638, MIR4663, MIR4664, MIR4734, MIR4754, MIR4787, MIR487B, MIR4999, MIR5087, MIR5091,
MIR5093, MIR5188, MIR5189, MIR5192, MIR548AK, MIR548AL, MIR548AW, MIR5689HG, MIR5695, MIR5696, MIR5700, MIR5708, MIR5787, MIR584, MIR6076, MIR6081, MIR6090, MIR615, MIR634, MIR6726, MIR6760, MIR6781, MIR6790, MIR6821, MIR6825,
MIR6853, MIR7-3, MIR7-3HG, MIR7150, MIR7155, MIR760, MIR762HG, MIR770, MIR7845, MIR9-1, MIR9-1HG, MIR9-3HG, MIR933, MIR99AHG, MIRLET7A2, MIRLET7I, MIRLET7IHG, MIS12, MIS18BP1, MISFA, MISO1, MISP3, MIX23, MIXL1, MKI67,
MKKS, MKLN1, MKLN1-AS, MKNK1, MKNK2, MKRN1, MKRN2, MKRN3, MKS1, MKX, MLEC, MLF1, MLF1-DT, MLF2, MLH1, MLLT1, MLLT10, MLLT3, MLLT6, MLPH, MLST8, MLXIP, MLXIPL, MLYCD, MMADHC,
MMD, MMD2, MMGT1, MMP11, MMP16, MMP17, MMP20-AS1, MMP23B, MMP25, MMS19, MMS22L, MMUT, MN1, MND1, MNMIP1, MNS1, MNT, MNX1, MNX1-AS2, MOAP1, MOB1A, MOB1B, MOB3A, MOB3C, MOB4,
MOCOS, MOCS1, MOCS2, MOCS2-DT, MOK, MON1A, MON2, MORC2, MORC3, MORF4L1, MORN1, MORN2, MORN3, MORN4, MORN5, MOSMO, MOV10L1, MOXD1, MPC2, MPDU1-AS1, MPHOSPH10, MPHOSPH10P1, MPHOSPH6, MPHOSPH9, MPI,
MPLKIP, MPP1, MPP2, MPP3, MPPE1, MPPED1, MPRIP, MPST, MPV17, MPV17L2, MPZ, MPZL1, MPZL3, MRAP2, MRAS, MRC2, MRE11, MRFAP1, MRFAP1L1, MRFAP1L2, MRGPRG-AS1, MRM1, MRM2, MRM3, MRNIP,
MRNIP-DT, MRO, MROH1, MROH5, MROH6, MROH8, MRPL1, MRPL10, MRPL11, MRPL12, MRPL14, MRPL15, MRPL16, MRPL17, MRPL18, MRPL19, MRPL2, MRPL21, MRPL22, MRPL24, MRPL27, MRPL28, MRPL3, MRPL34, MRPL35,
MRPL36, MRPL38, MRPL39, MRPL40, MRPL42, MRPL44, MRPL45, MRPL46, MRPL47, MRPL48, MRPL49, MRPL51, MRPL52, MRPL54, MRPL55, MRPL58, MRPS10, MRPS11, MRPS12, MRPS14, MRPS15, MRPS16, MRPS17, MRPS18A, MRPS18C,
MRPS2, MRPS21, MRPS22, MRPS23, MRPS24, MRPS25, MRPS27, MRPS28, MRPS30, MRPS30-DT, MRPS31, MRPS31P5, MRPS33, MRPS35, MRPS5, MRPS6, MRPS7, MRRF, MRS2, MRTFA, MRTFB, MSANTD2, MSANTD2-AS1, MSANTD3, MSANTD4,
MSH3, MSH4, MSH5, MSH5-SAPCD1, MSI1, MSI2, MSL1, MSL2, MSL3, MSL3P1, MSLN, MSN, MSRA, MSRB1, MST1, MST1R, MSTO1, MSX1, MT1E, MT1F, MT1X, MT2A, MT3, MTA1, MTA1-DT,
MTA3, MTAP, MTCH1, MTCH2, MTCL1, MTCL2, MTCO3P12, MTCP1, MTERF1, MTERF3, MTERF4, MTF2, MTFMT, MTFP1, MTG1, MTG2, MTHFD1, MTHFD1L, MTHFR, MTHFS, MTIF2, MTIF3, MTLN, MTMR1, MTMR10,
MTMR11, MTMR12, MTMR14, MTMR2, MTMR4, MTMR7, MTMR9, MTMR9LP, MTNAP1, MTNR1A, MTNR1B, MTO1, MTOR, MTPAP, MTPN, MTRES1, MTRFR, MTRR, MTSS1, MTSS2, MTTP, MTURN, MTUS1, MTUS1-DT, MTUS2,
MTX2, MTX3, MUC1, MUC20, MUC3A, MUL1, MUS81, MUTYH, MVB12A, MVB12B, MVD, MVK, MXD1, MXD3, MXI1, MXRA7, MXRA8, MYADM, MYB, MYBBP1A, MYBL1, MYBL2, MYBPC2, MYC, MYCBP2,
MYCBP2-AS1, MYCBPAP, MYCL, MYD88, MYDGF, MYEOV, MYG1, MYH10, MYH14, MYH16, MYH9, MYH9-DT, MYL11, MYL12-AS1, MYL12A, MYL12B, MYL3, MYL5, MYL6, MYL6B-AS1, MYL9, MYLIP, MYLK, MYNN, MYO10,
MYO15A, MYO15B, MYO18A, MYO19, MYO1B, MYO1B-AS1, MYO1C, MYO1D, MYO1E, MYO1F, MYO5A, MYO5B, MYO5C, MYO6, MYO7A, MYO9A, MYO9B, MYOF, MYOM2, MYOZ3, MYRF, MYRIP, MYZAP, MZF1, MZT2A,
MZT2B, N4BP1, N4BP2, N4BP2L2, N4BP3, NAA10, NAA15, NAA16, NAA20, NAA25, NAA35, NAA38, NAA40, NAA50, NAA50P2, NAA60, NAA80, NAAA, NAALADL2, NAB1, NAB2, NABP1, NABP2, NACA, NACC1,
NACC2, NADK, NADK2, NADSYN1, NAE1, NAF1, NAGK, NAGPA, NAGPA-AS1, NAGS, NALF2, NALT1, NAMPT, NAMPT-AS1, NANOGP6, NANOS1, NANOS2, NANOS3, NANP, NANS, NAP1L1, NAP1L4, NAPA, NAPEPLD, NAPG,
NARF, NARF-AS2, NARS1, NASP, NAT10, NAT14, NATD1, NAV1, NAV2, NAV3, NAXE, NBEA, NBEAL1, NBEAL2, NBN, NBPF1, NBPF19, NBPF25P, NBPF26, NBPF3, NBR1, NCALD, NCAM1, NCAM1-AS2, NCAPD2,
NCAPD3, NCAPG, NCAPG2, NCAPH, NCBP1, NCBP2, NCBP2AS2, NCBP3, NCDN, NCEH1, NCF4-AS1, NCK1, NCK1-DT, NCK2, NCKAP1, NCKAP5L, NCKIPSD, NCLN, NCMAP, NCOA1, NCOA2, NCOA3, NCOA4, NCOA5, NCOA6,
NCOA7, NCOR1, NCOR2, NCS1, NCSTN, NDC1, NDC80, NDE1, NDFIP2, NDFIP2-AS1, NDN, NDNF, NDOR1, NDRG1, NDRG2, NDRG3, NDRG4, NDST1, NDST2, NDST3, NDUFA10, NDUFA11, NDUFA12, NDUFA13, NDUFA2,
NDUFA3, NDUFA6, NDUFA6-DT, NDUFA7, NDUFAB1, NDUFAF1, NDUFAF3, NDUFAF4, NDUFAF5, NDUFAF6, NDUFAF7, NDUFAF8, NDUFB10, NDUFB11, NDUFB2, NDUFB2-AS1, NDUFB3, NDUFB5, NDUFB7, NDUFB8, NDUFB9, NDUFC1, NDUFC2, NDUFC2-KCTD14, NDUFS1,
NDUFS3, NDUFS5, NDUFS6, NDUFS7, NDUFS8, NDUFV1, NDUFV1-DT, NDUFV2, NDUFV2-AS1, NDUFV3, NEAT1, NEBL, NECAB1, NECAB2, NECAB3, NECAP2, NECTIN1, NECTIN2P1, NECTIN3, NEDD1, NEDD4, NEDD4L, NEDD9, NEFL, NEIL1,
NEIL3, NEK10, NEK2, NEK2-DT, NEK3, NEK5, NEK6, NEK7, NEK8, NEK9, NELFA, NELFB, NELFCD, NELFE, NEMP1, NEMP2, NEMP2-DT, NENF, NEO1, NEPRO-AS1, NES, NET1, NETO1, NETO2, NEU3,
NEUID, NEURL1, NEURL1B, NEURL2, NEURL3, NEURL4, NEUROD1, NEUROG2, NF2, NFASC, NFAT5, NFATC1, NFATC2, NFATC3, NFATC4, NFE2, NFE2L1, NFE2L1-DT, NFE2L2, NFIA, NFIB, NFIC, NFIL3, NFIX, NFKB1,
NFKB2, NFKBIA, NFKBIB, NFKBIZ, NFRKB, NFS1, NFU1, NFX1, NFXL1, NFYA, NFYB, NFYC, NGDN, NGEF, NGFR, NGLY1, NGRN, NHEJ1, NHERF1, NHERF2, NHLRC2, NHLRC3, NHSL1, NHSL3, NIBAN2,
NIBAN3, NICN1, NICOL1, NID1, NIF3L1, NIFK, NIFK-AS1, NIN, NINJ1, NINJ2-AS1, NINL, NIP7, NIPA1, NIPA2, NIPAL2, NIPAL3, NIPAL4, NIPBL, NIPSNAP1, NIPSNAP2, NIT1, NIT2, NKAIN1, NKAIN2, NKAIN3,
NKAPD1, NKAPP1, NKD1, NKD2, NKILA, NKIRAS1, NKIRAS2, NKPD1, NKTR, NKX1-1, NKX1-2, NKX3-1, NKX3-2, NKX6-1, NKX6-2, NKX6-3, NLE1, NLGN1, NLGN2, NLN, NLRC5, NLRP14, NLRP7, NLRX1, NME1,
NME1-NME2, NME2, NME3, NME4, NME5, NME6, NME9, NMNAT1, NMRAL1, NMRAL2P, NMT1, NMT2, NMU, NOAZFP, NOB1, NOC2L, NOC2LP1, NOC3L, NOC4L, NOCT, NOD1, NOD2, NODAL, NOG, NOL10,
NOL11, NOL12, NOL3, NOL4L, NOL8, NOL8P1, NOL9, NOLC1, NOM1, NOP16, NOP2, NOP53, NOP56, NOP58, NOP9, NOPCHAP1, NOS1, NOS1AP, NOS3, NOSIP, NOTCH1, NOTCH3, NOTUM, NOVA1, NOVA1-DT,
NOVA2, NOX5, NOXA1, NOXO1, NPAS1, NPAS3, NPAT, NPB, NPC1, NPC2, NPDC1, NPEPPS, NPEPPSP1, NPFFR1, NPHP1, NPHS1, NPIPB2, NPIPP1, NPLOC4, NPM1, NPM1P52, NPNT, NPR2, NPRL2, NPRL3,
NPTN, NPTX1, NPTXR, NPW, NPY5R, NQO1, NQO1-DT, NQO2, NQO2-AS1, NR1D1, NR1D2, NR1H2, NR1H3, NR2C1, NR2C2, NR2C2AP, NR2F1, NR2F1-AS1, NR2F2, NR2F6, NR3C1, NR3C2, NR4A1, NR4A2, NR4A3,
NR6A1, NRARP, NRAS, NRAV, NRBP1, NRBP2, NRCAM, NRDC, NRDE2, NREP, NREPP2, NRG2, NRG3, NRG4, NRGN, NRIP1, NRN1, NRP1, NRP2, NRROS, NRSN1, NRSN2, NRSN2-AS1, NRXN1, NRXN2,
NSA2, NSD1, NSD2, NSD3, NSFL1C, NSG1, NSG2, NSL1, NSMAF, NSMCE1, NSMCE2, NSMCE4A, NSMF, NSUN2, NSUN3, NSUN4, NSUN6, NT5C, NT5C2, NT5C3B, NT5DC2, NT5DC3, NT5E, NT5M, NTAN1,
NTF3, NTM, NTMT1, NTN3, NTN4, NTNG1, NTNG2, NTPCR, NTSR1, NUAK1, NUB1, NUBP2, NUBPL, NUCB2, NUDC, NUDCD1, NUDCD2, NUDCD3, NUDT1, NUDT12, NUDT15, NUDT16-DT, NUDT16L2P, NUDT18, NUDT19,
NUDT2, NUDT3, NUDT4, NUDT5, NUDT6, NUDT9, NUF2, NUFIP1, NUFIP2, NUMA1, NUP107, NUP153, NUP155, NUP160, NUP188, NUP210, NUP214, NUP37, NUP42, NUP43, NUP50, NUP50-DT, NUP54, NUP62, NUP85,
NUP93, NUP93-DT, NUP98, NUSAP1, NUTF2, NUTM2A-AS1, NXF1, NXN, NXNL2, NXPH2, NXPH3, NXPH4, NXT1, NYAP1, OAF, OARD1, OAT, OAZ1, OAZ2, OBSL1, OCEL1, OCIAD1, OCLN, ODAD1, ODAD2,
ODAD3, ODAD4, ODC1, ODR4, OFD1P17, OGA, OGDH, OGDHL, OGFOD3, OGFR, OGFRL1, OGG1, OGT, OIP5, OIP5-AS1, OLA1, OLFM1, OLFM2, OLFML2A, OLFML2B, OLMALINC, OMA1, ONECUT1, ONECUT2, OOSP1P1,
OPA1, OPCML, OPLAH, OPN1SW, OPN3, OPRD1, OPRK1, OPRL1, ORAI1, ORAI2, ORC2, ORC3, ORC4, ORC5, ORC6, ORMDL1, ORMDL2, ORMDL3, OS9, OSBP2, OSBPL10, OSBPL11, OSBPL1A, OSBPL3, OSBPL5,
OSBPL6, OSBPL7, OSBPL9, OSCAR, OSCP1, OSGEP, OSGIN2, OSMR, OSR2, OST4, OSTC, OTOP1, OTOP2, OTUB2, OTUD1, OTUD4, OTUD5, OTUD6B, OTUD6B-AS1, OTUD7A, OTUD7B, OTULIN, OTULIN-DT, OTX1, OVOL1,
OVOL2, OVOS2P, OXCT1, OXGR1, OXLD1, OXR1, OXSM, OXSR1, OXTR, P2RX2, P2RX4, P2RX5, P2RX5-TAX1BP3, P2RY2, P2RY6, P3H2, P3H2-AS1, P3H3, P3H4, P4HA1, P4HA2, P4HB, P4HTM, PA2G4, PAAF1,
PABPC1, PABPC1L, PABPC4, PABPC4L, PABPN1, PACRG, PACRGL, PACS1, PACS2, PACSIN2, PACSIN3, PAF1, PAFAH1B1, PAFAH1B2, PAFAH1B3, PAFAH2, PAG1, PAICS, PAIP1, PAIP2, PAIP2B, PAK1, PAK1IP1, PAK2, PAK4,
PALB2, PALD1, PALLD, PALM, PALM3, PALS1, PALS2, PAM, PAM16, PAN2, PAN3, PANK1, PANK1-AS1, PANK2, PANK3, PANX1, PANX2, PAOX, PAPOLA, PAPOLB, PAPOLG, PAPSS1, PAPSS2, PAQR3, PAQR4,
PAQR5, PAQR5-DT, PAQR9, PAQR9-AS1, PARAIL, PARD3, PARD6B, PARD6G, PARD6G-AS1, PARG, PARGP1, PARK7, PARL, PARM1, PARN, PARP1, PARP10, PARP12, PARP14, PARP16, PARP2, PARP4, PARP6, PARP8, PARPBP,
PARS2, PARVA, PARVB, PASK, PATZ1, PAWR, PAX2, PAX6, PAX9, PAXBP1, PAXIP1, PAXIP1-DT, PBLD, PBRM1, PBX1, PBX3, PC, PCAT19, PCAT7, PCBD2, PCBP1, PCBP1-AS1, PCBP2, PCBP4, PCCA,
PCDH1, PCDH19, PCDH7, PCDHA10, PCDHAC1, PCDHAC2, PCDHGA5, PCDHGA8, PCED1A, PCED1B, PCF11, PCGF1, PCGF2, PCGF3, PCGF5, PCGF6, PCID2, PCIF1, PCK2, PCLAF, PCLO, PCM1, PCMT1, PCMTD1, PCMTD2,
PCNA, PCNP, PCNX1, PCNX2, PCNX4, PCNX4-DT, PCOLCE2, PCSK1, PCSK4, PCSK5, PCSK6, PCSK7, PCSK9, PCTP, PCYOX1, PCYT1A, PCYT2, PDAP1, PDCD1, PDCD10, PDCD11, PDCD2, PDCD2P1, PDCD4, PDCD6,
PDCD6IP, PDCD6IPP2, PDCL, PDCL2, PDCL3, PDE3A, PDE4A, PDE4B, PDE4C, PDE4D, PDE4D-AS1, PDE5A, PDE6B, PDE6D, PDE7A, PDE8A, PDE9A, PDF, PDGFA, PDGFA-DT, PDGFB, PDGFC, PDGFD, PDGFRA, PDHB,
PDHX, PDIA3, PDIA4, PDIA5, PDIA6, PDIK1L, PDK2, PDK3, PDK4, PDLIM1, PDLIM2, PDLIM3, PDLIM4, PDLIM5, PDLIM7, PDP1, PDPK1, PDPR2P, PDS5A, PDS5B, PDSS1, PDSS2, PDXDC1, PDXK, PDXP-DT,
PDZD2, PDZD7, PDZD8, PDZD9, PDZK1IP1, PEA15, PEAK1, PEBP1, PECR, PELI1, PELI2, PELI3, PELO-AS1, PELP1, PELP1-DT, PEMT, PENK, PEPD, PER1, PER2, PER3, PERP, PES1, PET100, PET117,
PEX1, PEX10, PEX11A, PEX11B, PEX11G, PEX12, PEX13, PEX14, PEX16, PEX19, PEX2, PEX26, PEX3, PEX5, PEX5L, PEX7, PFDN2, PFDN4, PFKFB2, PFKFB3, PFKFB3-AS1, PFKFB4, PFKL, PFKM, PFKP,
PFN1, PFN2, PFN4, PGAM1, PGAM5, PGAP2, PGAP3, PGAP4, PGAP6, PGBD1, PGBD4, PGBD5, PGCKA1, PGD, PGGHG, PGK1, PGLS, PGLS-DT, PGM1, PGM2, PGM2L1, PGM5P2, PGPEP1, PGRMC2, PGS1,
PHACTR2, PHACTR3, PHAF1, PHAX, PHB1, PHB2, PHC1, PHC2, PHF1, PHF10, PHF13, PHF14, PHF19, PHF20, PHF20L1, PHF21A, PHF23, PHF24, PHF3, PHF5A, PHF6, PHF7, PHIP, PHKB, PHLDA1,
PHLDA2, PHLDA3, PHLDB1, PHLDB2, PHLPP1, PHLPP2, PHOSPHO1, PHOSPHO2, PHRF1, PHTF1, PHTF2, PHYH, PHYHIPL, PHYKPL, PI4K2B, PI4KA, PI4KB, PIAS1, PIAS2, PIAS3, PIAS4, PIBF1, PICALM, PICART1, PICK1,
PIDD1, PIERCE1, PIERCE2, PIEZO1, PIGB, PIGC, PIGF, PIGG, PIGH, PIGK, PIGL, PIGM, PIGO-AS1, PIGP, PIGQ, PIGT, PIGU, PIGV, PIGW, PIGX, PIGZ, PIH1D1, PIH1D2, PIK3AP1, PIK3C2A,
PIK3C2B, PIK3CA, PIK3CA-DT, PIK3CB, PIK3IP1, PIK3R1, PIK3R2, PIK3R3, PIK3R4, PIKFYVE, PIM1, PIM3, PIMREG, PIN1, PIN1-DT, PIN4, PINLYP, PINX1, PIP4K2A, PIP4K2B, PIP4P1, PIP4P2, PIP5K1B, PIP5K1C, PISD,
PITHD1, PITPNC1, PITPNM1, PITPNM2, PITPNM3, PITRM1, PITX1, PITX1-AS1, PITX2, PITX3, PIWIL1, PIWIL2, PIWIL4, PIWIL4-AS1, PJA1, PJVK, PKD1, PKD1-AS1, PKD1L2, PKD1P6, PKD2, PKDCC, PKIA, PKIB, PKIG,
PKM, PKMYT1, PKN1, PKN2, PKN3, PKNOX2, PKNOX2-DT, PKP2, PKP4, PKP4-AS1, PLA2G12A, PLA2G15, PLA2G4C, PLA2G4E-AS1, PLA2G4F, PLA2G6, PLAA, PLAAT1, PLAC8, PLAC9, PLAG1, PLAG1P1, PLAGL2, PLAU, PLAUR,
PLBD2, PLCB3, PLCB4, PLCD1, PLCD3, PLCG1, PLCL2, PLCXD2, PLD1, PLD2, PLD3, PLD5, PLEC, PLEK2, PLEKHA1, PLEKHA2, PLEKHA3, PLEKHA5, PLEKHA7, PLEKHA8, PLEKHA8P1, PLEKHB2, PLEKHF2, PLEKHG1, PLEKHG2,
PLEKHG3, PLEKHG4, PLEKHG4B, PLEKHG5, PLEKHH1, PLEKHH3, PLEKHJ1, PLEKHM2, PLEKHM3, PLEKHO1, PLEKHO2, PLGRKT, PLIN3, PLIN5, PLK1, PLK2, PLK3, PLK4, PLK5, PLOD1, PLPBP, PLPP1, PLPP2, PLPP3, PLPP4,
PLPP5, PLPPR2, PLPPR5, PLS1, PLS3, PLSCR1, PLSCR3, PLXDC1, PLXNA2, PLXNA3, PLXNA4, PLXNB1, PLXNB2, PLXND1, PMAIP1, PMEL, PMEPA1, PML, PMP22, PMPCB, PMS1, PMS2, PMS2CL, PMS2P3, PMS2P4,
PNCK, PNKP, PNMA1, PNN, PNO1, PNP, PNPLA3, PNPLA4, PNPLA5, PNPLA6, PNPLA8, PNPT1, PNRC1, PNRC2, POC1B-GALNT4, PODNL1, PODXL, POFUT1, POFUT3, POFUT4, POGK, POGLUT1, POGLUT3, POLA2, POLB,
POLD1, POLD3, POLD4, POLDIP2, POLDIP3, POLE, POLE4, POLG, POLG-DT, POLG2, POLH, POLI, POLK, POLL, POLM, POLN, POLQ, POLR1A, POLR1B, POLR1C, POLR1E, POLR1F, POLR1G, POLR1H, POLR1HASP,
POLR2B, POLR2C, POLR2D, POLR2G, POLR2H, POLR2I, POLR2J4, POLR2L, POLR2LP1, POLR2M, POLR3A, POLR3B, POLR3C, POLR3D, POLR3E, POLR3F, POLR3G, POLR3H, POM121, POM121C, POMGNT1, POMT1, POMT2, PON2, POP1,
POP4, POP7, POPDC1, POPDC1-AS1, POPDC3, PORCN, PORCN-DT, POT1, POTEH, POTEJ, POU2AF1, POU2AF3, POU2F1, POU2F2, POU3F1, POU4F1, POU4F3, PPA1, PPA2, PPAN, PPAN-P2RY11, PPARA, PPARD, PPARG, PPARGC1B,
PPAT, PPCDC, PPCS, PPDPF, PPEF1, PPFIA1, PPFIA2, PPFIA3, PPFIA4, PPFIBP1, PPHLN1, PPIA, PPIAP81, PPIB, PPIC, PPID, PPIE, PPIF, PPIL2, PPIL3, PPIL4, PPIP5K2, PPL, PPM1A, PPM1D,
PPM1E, PPM1F, PPM1H, PPM1K, PPM1K-DT, PPM1L, PPM1M, PPM1N, PPP1CA, PPP1CB, PPP1CC, PPP1R10, PPP1R11, PPP1R12A, PPP1R12A-AS1, PPP1R12B, PPP1R12C, PPP1R13B, PPP1R13B-DT, PPP1R13L, PPP1R14A, PPP1R14B, PPP1R14B-AS1, PPP1R14C, PPP1R15A,
PPP1R15B, PPP1R16A, PPP1R16B, PPP1R18, PPP1R1C, PPP1R21, PPP1R26, PPP1R35, PPP1R35-AS1, PPP1R37, PPP1R3B, PPP1R3D, PPP1R3E, PPP1R3G, PPP1R42, PPP1R7, PPP1R9A, PPP2CA, PPP2CB, PPP2R1A, PPP2R2A, PPP2R2C, PPP2R3B, PPP2R3C, PPP2R5A,
PPP2R5B, PPP2R5C, PPP2R5E, PPP3CB-AS1, PPP3R1, PPP4R1, PPP4R2, PPP4R3A, PPP4R3B, PPP4R3B-DT, PPP4R4, PPP5C, PPP5D1P, PPP6C, PPP6R2, PPP6R3, PPRC1, PPT1, PPT2, PPT2-EGFL8, PPTC7, PRADC1, PRAG1, PRC1, PRCD,
PRCP, PRDM1, PRDM10, PRDM10-DT, PRDM11, PRDM14, PRDM15, PRDM16, PRDM16-DT, PRDM2, PRDM4, PRDM8, PRDX1, PRDX2, PRDX3, PRDX4, PRDX5, PRDX6, PREB, PRELID1, PRELID2, PRELID3A, PREP, PREPL, PREX1,
PREX2, PRICKLE1, PRICKLE3, PRIM1, PRIMA1, PRKAA1, PRKAA2, PRKAB2, PRKACA, PRKACB, PRKAG1, PRKAG2, PRKAR1A, PRKAR1B, PRKAR2A-AS1, PRKAR2B, PRKCA, PRKCD, PRKCE, PRKCG, PRKCH, PRKCQ, PRKCQ-AS1, PRKCSH, PRKCZ,
PRKCZ-DT, PRKD2, PRKD3, PRKD3-DT, PRKDC, PRKG1, PRKG1-AS1, PRKG2-AS1, PRKN, PRKRA, PRKRIP1, PRKX, PRLHR, PRMT1, PRMT2IP, PRMT3, PRNP, PROCA1, PROCR, PRODHLP, PROK2, PRORP, PRORSD1P, PROS1, PROSER1,
PROSER2, PROSER3, PROX1, PRPF18, PRPF19, PRPF3, PRPF31, PRPF39, PRPF39-DT, PRPF4, PRPF40A, PRPF40B, PRPF8, PRPS2, PRPSAP1, PRPSAP2, PRR11, PRR12, PRR13, PRR14, PRR14L, PRR15, PRR15L, PRR16, PRR19,
PRR23A, PRR23B, PRR3, PRR35, PRR36, PRR5, PRR5-ARHGAP8, PRR5L, PRR7, PRRC2A, PRRC2B, PRRG2, PRRG4, PRRT1, PRRT3-AS1, PRRT4, PRSS12, PRSS16, PRSS21, PRSS22, PRSS23, PRSS27, PRSS30P, PRSS35, PRSS36,
PRSS41, PRSS51, PRTFDC1, PRTG, PRTN3, PRXL2A, PRXL2C, PSCA, PSD, PSD2, PSD3, PSD4, PSEN1, PSEN2, PSG4, PSIP1, PSKH1, PSMA1, PSMA3, PSMA3-AS1, PSMA4, PSMA5, PSMA6, PSMA7, PSMB1,
PSMB4, PSMB5, PSMB6, PSMB7, PSMB9, PSMC2, PSMC3, PSMC4, PSMC5, PSMC6, PSMD11, PSMD13, PSMD14, PSMD14-DT, PSMD2, PSMD3, PSMD4, PSMD5, PSMD6, PSMD7, PSMD7-DT, PSMD8, PSMD9, PSME1, PSME2,
PSME3, PSME4, PSMF1, PSMG1, PSMG2, PSMG3, PSMG3-AS1, PSMG4, PSORS1C1, PSPH, PSRC1, PSTK, PTAR1, PTBP1, PTBP3, PTCD1, PTCD2, PTCD3, PTCH1, PTCH2, PTCHD1, PTCHD4, PTDSS1, PTDSS2, PTEN,
PTENP1, PTENP1-AS, PTF1A, PTGDS, PTGER2, PTGES2, PTGES3, PTGES3L, PTGES3L-AARSD1, PTGFRN, PTGIR, PTGIS, PTGR1, PTGR2, PTGR3, PTGS2, PTH1R, PTHLH, PTK2, PTK7, PTMA, PTMS, PTOV1, PTOV1-AS1, PTOV1P1,
PTP4A1, PTP4A2, PTP4A3, PTPA, PTPN1, PTPN11, PTPN12, PTPN13, PTPN14, PTPN2, PTPN21, PTPN4, PTPN5, PTPN9, PTPRA, PTPRB, PTPRE, PTPRF, PTPRG, PTPRJ, PTPRK, PTPRN, PTPRN2, PTPRO, PTPRS,
PTPRU, PTRH1, PTRH2, PTS, PTTG1, PTTG1IP, PUF60, PUM2, PUM3, PURA, PURB, PURG, PUS1, PUS10, PUS7L, PUSL1, PVALB, PVR, PVT1, PWP1, PWP2, PWWP2A, PWWP2B, PWWP3A, PXDC1,
PXK, PXMP2, PXN, PXN-AS1, PXT1, PXYLP1, PYCARD, PYCR1, PYCR3, PYGB, PYGO1, PYGO2, PYROXD1, PYROXD2, PYY, QDPR, QKI, QPCTL, QRICH1, QRICH2, QRSL1, QTMAN, QTMAN-AS1, QTRT1, QTRT2,
R3HCC1, R3HDM1, R3HDM2, R3HDM2-DT, R3HDM4, R3HDML-AS1, RAB11A, RAB11B, RAB11FIP1, RAB11FIP2, RAB11FIP3, RAB11FIP4, RAB11FIP5, RAB12, RAB13, RAB14, RAB15, RAB17, RAB17-DT, RAB19, RAB1A, RAB1B, RAB20, RAB22A, RAB23,
RAB24, RAB25, RAB26, RAB28, RAB29, RAB2A, RAB30, RAB30-DT, RAB31, RAB32, RAB33B, RAB35, RAB35-AS1, RAB38, RAB39A, RAB3GAP2, RAB3IL1, RAB3IP, RAB3IP-DT, RAB40B, RAB4A, RAB4A-AS1, RAB4B, RAB5A, RAB5C,
RAB5IF, RAB6A, RAB6B, RAB7B, RAB8A, RABAC1, RABEP1, RABEP2, RABEPK, RABGAP1, RABGAP1L, RABGAP1L-DT, RABGEF1, RABGGTA, RABGGTB, RABIF, RABL2B, RABL3, RABL6, RAC1, RAC3, RACK1, RAD1, RAD17, RAD21,
RAD21-AS1, RAD23B, RAD50, RAD51, RAD51-AS1, RAD51C, RAD51D, RAD52, RAD54L, RAD9A, RADIL, RAE1, RAET1L, RAF1, RAG1, RAI1, RAI14, RALA, RALB, RALBP1, RALGDS, RALGPS1, RALGPS2, RALY, RALYL,
RAMP1, RAN, RANBP1, RANBP10, RANBP2, RANBP3, RANBP3-DT, RANBP6, RANBP9, RANGAP1, RAP1B, RAP1GAP, RAP1GAP2, RAP1GAP2-AS1, RAP1GDS1, RAP2A, RAP2B, RAP2C, RAP2C-AS1, RAP2CP1, RAPGEF1, RAPGEF2, RAPGEF3, RAPGEF4, RAPGEF5,
RAPGEF6, RAPGEFL1, RAPH1, RARA, RARG, RARS1, RARS2, RASA1, RASA2, RASA4, RASAL1, RASAL2, RASAL2-AS1, RASAL3, RASD2, RASGEF1A, RASGEF1B, RASGEF1C, RASGRF1, RASGRF2, RASGRP1, RASGRP2, RASGRP4, RASIP1, RASL11A,
RASL11B, RASL12, RASSF1, RASSF1-AS1, RASSF2, RASSF3, RASSF3-AS1, RASSF4, RASSF5, RASSF6, RASSF7, RASSF8, RASSF8-AS1, RAVER2, RB1, RB1-DT, RB1CC1, RBAK, RBAK-RBAKDN, RBBP5, RBBP6, RBBP7, RBBP8, RBBP8NL, RBBP9,
RBCK1, RBFOX2, RBFOX3, RBIS, RBKS, RBL1, RBL2, RBM10, RBM12, RBM12B, RBM12B-DT, RBM14, RBM14-RBM4, RBM15, RBM15B, RBM17, RBM18, RBM19, RBM20, RBM22, RBM23, RBM24, RBM25, RBM26, RBM26-AS1,
RBM28, RBM34, RBM38, RBM4, RBM42, RBM45, RBM47, RBM48, RBM4B, RBM5, RBM6, RBM7, RBM8A, RBMS1, RBP1, RBPJ, RBPJL, RBPMS, RBPMS-AS1, RBPMS2, RBSN, RC3H2, RCAN1, RCAN2-DT, RCAN3,
RCBTB1, RCC1, RCC1L, RCC2, RCCD1, RCHY1, RCN1, RCN2, RCOR1, RCOR2, RCOR3, RDH10, RDH10-AS1, RDH12, RDH13, RDH5, RDX, REC114, REC8, RECQL, RECQL4, RECQL5, REEP1, REEP2, REEP3,
REEP4, REEP5, REEP6, REL, REL-DT, RELL1, RELN, RELT, REM1, REPIN1, REPS1, REPS2, RER1, RERE, RERG, RESF1, RESP18, REST, RET, RETREG1, RETREG2, RETREG3, RETSAT, REV1, REV3L,
REX1BD, REXO1, REXO2, REXO4, REXO5, RF02164, RFC1, RFC2, RFC3, RFC4, RFC5, RFESD, RFFL, RFK, RFNG, RFTN1, RFWD3, RFX1, RFX2, RFX3, RFX4, RFX5, RFX5-AS1, RFX6, RFX7,
RFXANK, RGL1, RGMA, RGMB, RGMB-AS1, RGP1, RGS12, RGS14, RGS16, RGS17, RGS19, RGS3, RGS5, RGS6, RGS7, RGS9, RGS9BP, RHBDD1, RHBDD2, RHBDF1, RHBDF2, RHBDL1, RHBDL3, RHBG, RHCE,
RHCG, RHEB, RHEBL1, RHNO1, RHOA, RHOBTB1, RHOBTB2, RHOBTB3, RHOC, RHOD, RHOF, RHOG, RHOQ, RHOT1, RHOT2, RHPN1, RHPN1-AS1, RIBC1, RIC1, RIC8A, RIC8B, RICTOR, RIDA, RIF1, RIGI,
RILP, RILPL1, RIMKLA, RIMKLB, RIMOC1, RIMS1, RIMS2, RIMS3, RIMS4, RIN1, RIN3, RINL, RINT1, RIOK1, RIOX1, RIOX2, RIPK1, RIPK2, RIPK4, RIPOR1, RIPOR2, RIPOR3-AS1, RITA1, RLF, RLIG1,
RLIM, RMC1, RMDN1, RMDN2, RMDN3, RMI1, RMND1, RMND5B, RMP24, RMP64, RMRP, RN7SK, RN7SKP114, RN7SKP192, RN7SKP92, RN7SL1, RN7SL2, RN7SL209P, RN7SL308P, RN7SL30P, RN7SL329P, RN7SL350P, RN7SL449P, RN7SL484P, RN7SL521P,
RN7SL525P, RN7SL554P, RN7SL622P, RN7SL63P, RN7SL800P, RN7SL806P, RN7SL832P, RNA5SP115, RNA5SP146, RNA5SP155, RNA5SP175, RNA5SP18, RNA5SP200, RNA5SP218, RNA5SP278, RNA5SP283, RNA5SP339, RNA5SP368, RNA5SP386, RNA5SP429, RNA5SP49, RNASE11, RNASE4, RNASEH1, RNASEH1-DT,
RNASEH2A, RNASEH2C, RNASEK, RNASEK-C17orf49, RND1, RND2, RNF103, RNF103-CHMP3, RNF11, RNF113A, RNF115, RNF121, RNF123, RNF125, RNF126, RNF126P1, RNF13, RNF130, RNF135, RNF139, RNF139-DT, RNF14, RNF141, RNF144A, RNF145,
RNF146, RNF149, RNF152, RNF157, RNF157-AS1, RNF166, RNF168, RNF169, RNF170, RNF175, RNF181, RNF182, RNF185, RNF187, RNF19A, RNF19B, RNF2, RNF20, RNF207, RNF208, RNF212, RNF213, RNF213-AS1, RNF214, RNF215,
RNF216, RNF216P1, RNF217, RNF220, RNF224, RNF227, RNF24, RNF25, RNF26, RNF31, RNF32, RNF32-DT, RNF34, RNF38, RNF39, RNF40, RNF41, RNF43, RNF44, RNF6, RNF7, RNFT1, RNFT1-DT, RNFT2, RNGTT,
RNH1, RNMT, RNPC3-DT, RNPEPL1, RNPS1, RNU1-1, RNU1-47P, RNU11, RNU12, RNU2-17P, RNU2-4P, RNU4-18P, RNU4-2, RNU4-39P, RNU4ATAC, RNU5D-1, RNU5E-1, RNU5E-6P, RNU5F-1, RNU6-1154P, RNU6-120P, RNU6-1315P, RNU6-189P, RNU6-211P, RNU6-291P,
RNU6-306P, RNU6-471P, RNU6-476P, RNU6-588P, RNU6-664P, RNU6-784P, RNU6-8, RNU6-821P, RNU6-824P, RNU6-826P, RNU6-858P, RNU6-9, RNU6-92P, RNU6-993P, RNU7-27P, RNVU1-19, RNVU1-2, RNVU1-21, RNVU1-22, RNVU1-4, RNVU1-6, RNY3, RNY4, RO60, ROBO3,
ROCK1, ROCK1P1, ROCK2, ROM1, ROMO1, ROR1, ROR2, RORA-AS1, RP9, RP9P, RPA2, RPA3, RPAP1, RPAP2, RPAP3, RPE, RPF2, RPH3A, RPH3AL, RPL10A, RPL11, RPL12, RPL12P37, RPL13A, RPL13P5,
RPL13P6, RPL14, RPL15, RPL18, RPL19, RPL21, RPL21P122, RPL21P45, RPL21P86, RPL22, RPL22L1, RPL22P19, RPL23, RPL23A, RPL23AP23, RPL23AP5, RPL23AP79, RPL23AP82, RPL24, RPL26, RPL26L1, RPL26L1-AS1, RPL26P8, RPL27, RPL27A,
RPL29, RPL3, RPL30, RPL34P5, RPL35, RPL35AP30, RPL36, RPL36AL, RPL36P12, RPL37, RPL37A, RPL37A-DT, RPL37AP9, RPL38, RPL41, RPL5, RPL6, RPL7, RPL7A, RPL7AP12, RPL7AP75, RPL7L1P8, RPL8, RPL9, RPLP0,
RPN2, RPP14, RPP25L, RPP38, RPP38-DT, RPPH1, RPRD1A, RPRD1B, RPRD2, RPRM, RPS10, RPS10-NUDT3, RPS10P4, RPS11, RPS12, RPS13, RPS15, RPS15A, RPS16, RPS17, RPS17P6, RPS19, RPS19BP1, RPS2, RPS20,
RPS21, RPS21-DT, RPS23, RPS24, RPS25, RPS25P7, RPS26, RPS27, RPS27A, RPS27L, RPS27P30, RPS28, RPS29, RPS2P32, RPS2P4, RPS2P46, RPS3, RPS3AP46, RPS4X, RPS4XP16, RPS5, RPS6, RPS6KA1, RPS6KA2, RPS6KA3,
RPS6KA4, RPS6KA5, RPS6KB2, RPS6KL1, RPS6P8, RPS7, RPS8, RPS8P4, RPS9, RPSA, RPSAP3, RPSAP31, RPTOR, RPUSD1, RPUSD2, RRAD, RRAGA, RRAGC, RRAGC-DT, RRAGD, RRAS, RRAS2, RRBP1, RRM1, RRM2,
RRM2B, RRN3P1, RRP1, RRP12, RRP1B, RRP36, RRP7BP, RRP8, RRS1, RRS1-DT, RSAD1, RSAD2, RSBN1, RSF1, RSL1D1, RSL24D1, RSPH14, RSPO4, RSRC1, RSRC2, RSRP1, RSU1, RTBDN-AS1, RTCA, RTCB,
RTF2, RTKN, RTKN2, RTL10, RTL5, RTL6, RTN1, RTN2, RTN4, RTN4IP1, RTN4R, RTN4RL1, RTN4RL2, RTRAF, RTTN, RUBCN, RUFY1, RUFY3, RUMY1, RUNDC3A, RUNDC3B, RUNX1T1, RUNX2, RUNX3, RUSC1,
RUSC2, RUSF1, RUSF1-DT, RUVBL1, RUVBL2, RWDD1, RWDD2B, RWDD3, RWDD3-DT, RXRA, RXYLT1, RYK, RYR1, RYR3, RYR3-DT, S100A1, S100A10, S100A11, S100A13, S100A16, S100A2, S100A3, S100A4, S100PBP, S1PR5,
SAAL1, SACK1A-AS1, SACK1B, SACK1E, SACK1F, SACK1G, SACK1H, SACM1L, SACS, SAE1, SAFB, SAFB2, SAILR, SAMD10, SAMD11, SAMD12, SAMD13, SAMD14, SAMD15, SAMD3, SAMD4A, SAMD4B, SAMD5, SAMD8, SAMTOR,
SANBR, SAP18, SAP25, SAP30, SAP30-DT, SAP30BP-AS1, SAPCD2, SAR1A, SAR1B, SARAF, SARM1, SARNP, SARS2, SASS6, SAT1, SAT1-DT, SAT2, SATB1, SATB2, SATB2-AS1, SAV1, SAXO1, SAXO5, SAXO6, SAYSD1
